Kinase: PDK4 (pyruvate dehydrogenase kinase 4)
Species: Homo sapiens
Database: KEA3, GTEx.coexp library
Content: genes co-expressed with the kinase across GTEx samples

Co-expressed genes (300):
ABCB7, ABCC9, ABLIM2, ACACB, ACVR2B-AS1, ADRM1, ADSL, AFAP1L1, AFF1, AIMP2, AK3, ALPK3, AMOTL1, AMPD3, ARID5B, ARIH2, ARRDC2, ART3, ASB16, ASB2, ASB8, ASNSD1, ATE1, ATOSA, BCL2L13,
BEST3, BOD1, BRF2, BTBD1, C19orf47, C1orf21, C22orf39, CACNG1, CALCOCO2, CAND2, CAP2, CAPN7, CDC37L1, CDV3, CEBPZ, CEP68, CHAC1, CHCHD3, CHMP1B, CHRNB1, CKM, CLIP1, CLIP4, CLTCL1, CMYA5,
CNBP, COPS2, COPS5, COQ8A, COX10, CSDE1, CUL4A, CUL5, DCAF6, DDI2, DDX19A, DDX59, DEPTOR, DHX36, E2F6, ECHDC3, ECPAS, EEPD1, EGFLAM, EGLN1, EIF2B3, EIF3J, EIF4EBP2, ENO3, EPM2A,
EXOC8, EYA4, FASTKD2, FBXO32, FEM1B, FHIP2A, FHL1, FHL3, FILIP1, FKBP5, FLII, FOXJ3, FOXO1, FOXO3, FYTTD1, GALNT15, GBE1, GCFC2, GEMIN5, GHR, GLRX, GNPAT, GPN3, GTF2IRD1, GYG1,
HADHA, HADHB, HAT1, HECTD1, HIPK3, HMGN3-AS1, IL6R, IP6K3, IPO7, ITIH6, JPH1, JSRP1, KCMF1, KCNJ11, KDM7A, KEAP1, KIAA1143, KIAA1217, KLF15, KLF9, KLHL21, KLHL24, KLHL30, KLHL38, KLHL40,
KLHL41, KPNA1, KPNA3, KPNA4, LINC00311, LINC01996, LINGO4, LPIN1, LRRC2, LRRC47, MAP3K20, MAVS, MCPH1, MEF2D, MITF, MKLN1, MKNK2, MLIP, MNAT1, MOCS1, MRLN, MRPS18A, MT1X, MUSK, MYBPC1,
MYBPC2, MYF6, MYO18B, NAA30, NAA50, NAF1, NANOS1, NEB, NEDD4, NFE2L1, NFIC, NFU1, NODAL, NPLOC4, NRIP1, NSMCE2, OBSCN, OGFOD1, OPTN, OSBPL11, PAIP1, PALMD, PCGF6, PCNT, PDE4D,
PFKFB3, PFKM, PGM1, PHF20, PHKA1, PLAA, PLEKHF1, PNRC1, POLR3E, POLR3GL, POPDC1-AS1, POPDC3, PPM1B, PPM1L, PPP1R1A, PPP3CC, PPP6C, PPTC7, PRDX6, PRKAR2A, PRKRA, PRXL2C, PSMA7, PSMC1, PSMC6,
PSMD11, PSMD12, PSMD3, PSMD7, PSMD8, PSME4, PVRIG, PYGM, RAB12, RAD23A, RAMP2-AS1, RAPSN, RASA4, RASA4B, RBM24, RERE, RETREG1, RNFT1-DT, RPAP1, RPS6KB1, RPUSD4, RRN3, RRP15, RWDD4, RYR1,
SAR1B, SCN4A, SEC24B, SESN1, SETD7, SIK2, SIX4, SLC16A10, SLC19A2, SLC22A5, SLC29A2, SLC2A4, SLC7A2, SLC7A6, SMAD4, SMTNL2, SMYD4, SNORA31B, SNORD116-12, SOD2, SPRTN, SPTB, SQSTM1, STAC3, STRN3,
SVIL, TADA2B, TAF12-DT, TAF3, TATDN1, TBC1D15, TBX15, THRAP3, TMED5, TMEM150A, TMEM201, TMEM233, TMEM38B, TRAPPC2B, TRDN, TRIM52-AS1, TRIM54, TRIM63, TSNAX, TTC33, TTF1, TTN, UBAC1, UBE3A, UBQLN1,
UBR3, UCP3, UGP2, USF3, USO1, USP13, USP24, USP38, USP39, USP47, UTP11, VEZF1, WBP4, WDPCP, WDR70, WHAMM, WWP1, YBX3, ZBED1, ZBTB16, ZFAND5, ZNF106, ZNF593, ZRANB1, ZSCAN21
